Organism: Homo sapiens
Source: Harmonizome dataset GO Biological Process Annotations 2023
Set type: biological process
Association: gene-biological process associations from curated gene annotations
Measurement: association by literature curation

Genes (29):
- LRRC8D (leucine rich repeat containing 8 VRAC subunit D)
- ARHGEF2 (Rho/Rac guanine nucleotide exchange factor 2)
- STK39 (serine/threonine kinase 39)
- WNK3 (WNK lysine deficient protein kinase 3)
- NFAT5 (nuclear factor of activated T cells 5)
- MTOR (mechanistic target of rapamycin kinase)
- MLST8 (MTOR associated protein MLST8)
- SCN2A (sodium voltage-gated channel alpha subunit 2)
- SLC4A11 (solute carrier family 4 member 11)
- EPO (erythropoietin)
- AQP1 (aquaporin 1 (Colton blood group))
- ZFP36L1 (ZFP36 like 1 zinc finger CCCH-type)
- CAPN3 (calpain 3)
- RPTOR (regulatory associated protein of MTOR complex 1)
- ZFAND1 (zinc finger AN1-type containing 1)
- PYCARD (PYD and CARD domain containing)
- RCSD1 (RCSD domain containing 1)
- NLRP3 (NLR family pyrin domain containing 3)
- PKD2 (polycystin 2, transient receptor potential cation channel)
- AQP5 (aquaporin 5)
- OXSR1 (oxidative stress responsive kinase 1)
- TRPV4 (transient receptor potential cation channel subfamily V member 4)
- LRRC8E (leucine rich repeat containing 8 VRAC subunit E)
- DDX3X (DEAD-box helicase 3 X-linked)
- SERPINB6 (serpin family B member 6)
- MYLK (myosin light chain kinase)
- CAB39 (calcium binding protein 39)
- YBX3 (Y-box binding protein 3)
- CASP1 (caspase 1)

Gene list: cellular response to osmotic stress
Any process that results in a change in state or activity of a cell (in terms of movement, secretion, enzyme production, gene expression, etc.) as a result of a stimulus indicating an increase or decrease in the concentration of solutes outside the organism or cell. (Gene Ontology, GO_0071470)
Link: http://amigo.geneontology.org/amigo/term/GO_0071470
